Organism: Homo sapiens
Source: Gene Ontology annotations
Aspect: biological process
Evidence codes: IBA biological aspect of ancestor; IDA direct assay; IEA electronic annotation; IMP mutant phenotype; IPI physical interaction; ISS sequence or structural similarity; NAS non-traceable author statement; TAS traceable author statement

Genes annotated directly (24):
- AP3M1 (adaptor related protein complex 3 subunit mu 1): involved in, TAS PMID:10024875
- AP4M1 (adaptor related protein complex 4 subunit mu 1): involved in, IDA PMID:11139587
- ATG14 (autophagy related 14): involved in, NAS PMID:16467569
- BECN1 (beclin 1): involved in, NAS PMID:16467569
- GCC2 (GRIP and coiled-coil domain containing 2): involved in, IMP PMID:16885419
- GGA3 (golgi associated, gamma adaptin ear containing, ARF binding protein 3): involved in, IPI with NEDD4 (has input LAPTM5; occurs in dendritic cell) PMID:17116753
- HGS (hepatocyte growth factor-regulated tyrosine kinase substrate): involved in, IMP PMID:18767904
- IGF2R (insulin like growth factor 2 receptor): involved in, IBA
- LAPTM5 (lysosomal protein transmembrane 5): involved in, IEA; ISS (part of helper T cell; part of spleen) PMID:8661146
- M6PR (mannose-6-phosphate receptor, cation dependent): involved in, IEA; IBA
- NAGPA (N-acetylglucosamine-1-phosphodiester alpha-N-acetylglucosaminidase): involved in, TAS PMID:10551838
- NCOA4 (nuclear receptor coactivator 4): acts upstream of or within, IDA PMID:25327288
- NEDD4 (NEDD4 E3 ubiquitin protein ligase): involved in, IPI with GGA3 (has input LAPTM5; occurs in dendritic cell) PMID:17116753
- PIK3C3 (phosphatidylinositol 3-kinase catalytic subunit type 3): involved in, NAS PMID:16467569
- PIK3R4 (phosphoinositide-3-kinase regulatory subunit 4): involved in, NAS PMID:16467569
- RAB7A (RAB7A, member RAS oncogene family): involved in, IMP (has input PLEKHF1) PMID:22115783
- SCARB2 (scavenger receptor class B member 2): involved in, IMP (regulates transport of GBA1; part of regulation of carbohydrate catabolic process; has start location endoplasmic reticulum) PMID:18022370; NAS (regulates transport of GBA1; has start location endoplasmic reticulum) PMID:25202012; IBA; IEA
- SNX16 (sorting nexin 16): involved in, IMP PMID:12813048
- SORL1 (sortilin related receptor 1): involved in, IDA PMID:24523320; IBA
- VPS4A (vacuolar protein sorting 4 homolog A): involved in, IMP (has input VPS25; has input TSG101; has input CHMP6) PMID:16973552
- VPS53 (VPS53 subunit of GARP complex): involved in, IEA
- VPS54 (VPS54 subunit of GARP complex): involved in, IEA
- WASH3P (WASP family homolog 3, pseudogene): involved in, IMP PMID:20175130
- ZFYVE16 (zinc finger FYVE-type containing 16): involved in, IMP PMID:11546807; IBA

Complexes and other annotated entities (1):
- Phosphatidylinositol 3-kinase complex, class III, ATG14 variant: involved in, NAS PMID:16467569

Further genes annotated to more specific terms (5):
- CLU (clusterin)
- GNPTAB (N-acetylglucosamine-1-phosphate transferase subunits alpha and beta)
- GNPTG (N-acetylglucosamine-1-phosphate transferase subunit gamma)
- HSPA8 (heat shock protein family A (Hsp70) member 8)
- LAMP2

GO term: protein targeting to lysosome
The process of directing proteins towards the lysosome using signals contained within the protein.
Identifier: GO:0006622
Synonyms: protein-lysosome targeting
Parent terms: is a protein targeting to vacuole; is a lysosomal transport; is a protein localization to lysosome
Child terms with annotated genes: N-glycan processing to lysosome (2); protein targeting to lysosome involved in chaperone-mediated autophagy (3)
